Organism: Homo sapiens
Source: Enrichr library ARCHS4 Cell-lines
Set type: genes most highly and specifically expressed in a cell line or tissue across uniformly processed public RNA-seq samples
Resource: http://amp.pharm.mssm.edu/archs4

Genes (2393):
PHETA2, RAB43P1, PCDHB9, ALG1L12P, OR4F15, NARS2, EIF4A3, VPS37B, C3P1, RPL12P15, SLC8A1, TPMTP1, PPP1R37, OLFML2B, FAM9B, PSEN2, LDHAP7, DUSP14, ACTR10, SLFN12, TLR6, TMA16P1, KIF3C, MCOLN2, PITX2,
RPL12P23, TPRG1L, LHFPL6, SETP12, THNSL2, MFGE8, EIF2S2P4, PDK2, NIBAN1, HSP90AA6P, UNC93B3, EXOSC3P1, TPST1, RPS24P18, HSPA9P1, BCL2A1, TGFB2, CATSPER1, EVI2A, ZNF593, PDCD10, IRX1, ACTG1P1, SORBS1, NCKAP5,
ATOX1, TOX2, PTMAP8, RIBC2, SPCS2P1, ULBP3, THAP12P2, PARVB, PRL, FNIP2, BCHE, SLC26A11, RARRES2P1, TRIB2, TMEM71, TPTE2P6, JPT1, HUS1B, FAM53B, MGST3, KLHL38, ATP5F1AP3, SH3BP5, PLEKHA4, SLC25A52,
SLAMF8, FXYD3, MAL, DLL3, KCTD2, CEACAMP11, OR7E101P, KCNH8, ADGRG1, RPL7AP60, DGKI, TIMP2, IPO8P1, SNX30, HNRNPA1P20, IRF4, EMB, ITGA4, TSPAN33, ACOT1, PRKAR1AP1, GSN, IFI44, TUBB3, PAFAH2,
ERBB3, LPCAT2, GFM1, KCNS3, ISM1, TUBB1P1, CDH19, RPSAP14, FGFBP2, TLR4, KLHDC8A, HPS4, PCBP4, ACOT12, DIPK1A, SOX10, SH3GL1P3, PDZD4, TGFBRAP1, TK1, LDB3, DUSP4, KCTD12, RPL13AP3, HK2P1,
SPACA3, FRMD5, RPL36A-HNRNPH2, PPP1R3C, ABCB5, EDIL3, AMZ2P1, NPM1P33, HPS5, SLC25A5P2, B3GLCT, PGBD5, CSGALNACT2, H2BP2, FXYD6, EEF1A1P38, SERPINE2, SLC35B2, SLC2A6, SH3GL2, HNRNPKP4, TUB, MADCAM1, VPS53, SLC38A12,
PRDM7, HSPD1P5, LAMP2, KCTD8, NR4A3, PYGO1, KPNA2, SEMA6A, MTMR6, PPP1R3D, PKD1L1, GAPDHP40, ITPK1, DLX5, DNAJA1P2, IFI16, MATN2, SLC45A2, TFF3, TMCC3, RBMXP2, COPS8, ITGB1BP1, MXI1, ACTN2,
MBL2, CDC27P3, FAXC, CYCSP45, NPM1P46, KDM5D, PEDS1-UBE2V1, FAM90A17, SDCBPP3, RPS3AP32, ANKRD40, FGFBP3, H2AZP3, RPL23AP14, LONP2, RPSAP54, COG1, KCNK13, DHFRP2, CXCL1, HNRNPCP6, ANKRD26P3, TEX30, ARMC7, CPEB2,
CANT1, LRRTM1, ACSL3, RGS12, DNASE2B, RENBP, IRX6, ARMC9, SHANK3, MSRB3, RAB5B, HMGB1P5, ACTBP7, PRADC1, GZMB, ZNF749, BMS1P15, GBA1, VKORC1, PLXNB3, RAB20, TMEM169, PAK1, POLR3GP1, SLC25A1P5,
CAPN14, HMGN1P38, KCP, GTF2H1, FTH1P23, JMJD6, NMRK2, APOBEC3B, RPL7P36, RPS7P14, TRPV4, RPL24P2, ASAH1, TCEAL3, LYPD6, FZD9, RHOQP2, ACTG1P12, LRRK2, EEF1A1P24, RRAGC, PGAM4, TENT5A, OR2K2, NAP1L5,
KCNU1, NME1-NME2, ZNF816-ZNF321P, EEF1GP2, CLIP4, CD59, PSMA7, UBB, RAB44, MARVELD1, BATF, KRTAP5-2, RXRG, PGK1P2, MLANA, GNA13, TFPT, L1CAM, RPS3AP44, GAS2L3, CD86, ANKRD44, AUTS2, AP1S2, TAFA5,
RSU1P1, GUCY1A2, PLP1, SNRPEP2, IGSF3, HERC3, TEKT4P2, CNEP1R1, MLX, PRKD1, KIRREL1, ARNT2, KCNS1, WDR1, ART3, GJC1, STMN1, RPL7P11, AFF3, FSTL1, PACSIN2, PNPT1P1, TACC1, CD68, NPC2,
SDCBPP2, RPP25, TRBV8-2, UTY, MEIS3P2, ADAMTS5, HSP90AA2P, GEM, MTX1LP, PDLIM4, RETREG1, ACTP1, CUBNP3, FRMPD4, MPZ, RPL3P5, MELTF, CRYM, AK5, ZNF878, GPI, DPM3, MYO10, SRP9P1, EIF1,
SLC35F1, UOX, RAB36, B3GAT1, RCAN1, DKK2, LYST, TFAP2A, CD83, GSDME, EIF4A1P2, RPS27P25, DAG1, GATM, ARRB1, ABCF2P1, CHMP1B2P, FSTL5, AP5B1, PEPD, TRIM51JP, DIPK1B, RNF144A, PSMC1P2, TYMS,
SDHCP1, RHOQP1, COL5A3, PIPSL, MORF4, BACE2, CEND1, TUBB8P7, TOMM20P4, CTSD, THAP12P6, CCDC140, MYOZ2, UBALD2, FAM222A, EPS8, NSMCE3, PKMP1, SEPTIN4, SYNC, MAP2K6, FAM53A, TWIST1, SH3PXD2B, TMA16P2,
NPM1P23, CYB5R2, SLC25A11, MYL12BP3, NPHP4, SATB1, CHMP1B, SLC37A2, BBS12, NPPC, EID1, SNCB, PRKAR1A, ENPP4, HOXC10, TRIM51, GPM6B, RPL38P3, ECM1, RPL31P7, ZNF71, INTS4P2, MMP2, SOX6, GABRA5,
COL25A1, TNC, CYTL1, PAX3, MRPL38, RBBP4P3, HMGB1P28, RPSAP5, RPL7P31, PALM2AKAP2, SELPLG, OSTM1, MMP16, PCDHB4, FEN1P1, SRPX, NACA3P, PSMD12, GPNMB, CTAG2, DLGAP1, UFSP1, MAGEB6, AGTR2, SOX8,
PCDHGB7, RPS27P27, MAP3K11, RASGRF1, WLS, RELT, SNTB1, TRPM1, STOX2, RPL23AP97, SLC30A8, CEP295NL, FAM81A, RPL23AP49, CACHD1, HMGB1P47, YWHABP2, PHB1P3, TEN1, TRBV7-3, TOX, RPL12P38, SSH1, YPEL4, NID1,
PXDC1, NEURL2, SNX9, CROCCP1, GUCY1B1, INPP4B, HS1BP3, GUCA1C, LXN, GPX1P2, ELOVL4, USP35, PAEP, GRB2, RPL23P11, BLOC1S5-TXNDC5, ADGRA1, TP53TG3E, LRRC37A16P, FNTB, TMEM171, ANKRD30BP1, MFSD12, DCT, IL12RB2,
ACCSL, MYOT, PPM1H, SLC9A9, PKM, MLIP, NRIP3, CYP4F29P, ETV5, CNPPD1, TMPRSS11F, BMP8B, TSEN54, LGMNP1, ARSG, PCDHB12, EMC1, SLC66A1, TCP1P1, ABL2, RAB32, ANAPC15, ENO1P1, PADI6, PDZRN4,
DGCR5, ABCD1P5, SHROOM4, ZSCAN23, KCNJ13, MRPL41, CINP, HNRNPA1P44, ELOVL3, EMBP1, CERS1, DNAAF11, RPL19, KRT27, PSMD8P1, TRPA1, MBP, RARRES2P4, TTYH2, HACL2, PPFIA1, APOD, BTG3, GRID2, GALNT3,
C1QTNF5, SETD9, MOB1B, NAV2, RPSAP3, TLR2, INF2, SLC67A1-AS, FOXD3, SLC34A1, CRACD, ATP6V1G1, TDRD3, GSPT2, HR, EN2, GSTM1, LONRF1, CCDC184, MRPL34, SYNJ2BP-COX16, ACTRT3, CHCHD2P8, RLBP1, PFN1,
BMPR1AP1, MTFR1L, PCDHB15, FAM229B, HSP90AB1, SLF2, SGCA, EEF1A1P11, ACER3, PDLIM1P4, CPQ, NKX2-8, PTPN9, HOXD3, KAT2B, GSTT2, EIF5AL1, EIF4A1, CALHM2, CHRM1, TNFRSF14, ATP5PDP1, ESRP1, ALDH3B1, ICOS,
SOX1, KCNIP4, ARHGEF17, GAPDHP74, SYTL5, CRISPLD1, LHB, CSNK1A1P3, DDOST, LRPAP1, SLC7A5P1, SLC7A11, APOLD1, STRADA, CCDC188, BIN3, SH3BGRL3, LYPD1, EIF4BP7, ATP5F1AP2, ZFP3, ATP5F1B, FAT2, EEF1A1P1, HOXA1,
DYNC1I1, SPCS2P4, SASH1, RHEBL1, INO80B-WBP1, GNB1, XRCC6P2, CRK, CLDN14, MRPS26, CAPNS2, ZNF287, RPS3P7, IL24, BAHCC1, FBXL7, F8A1, HOXC4, RPSAP47, DHX40P1, PLEKHA3P1, UVRAG, PROS1, ERHP1, PCDHGA12,
EIF5A2, CTNNA2, RAB7A, LHFPL2, ZNF699, CHMP6, SOX2, EIF4A1P9, FTLP2, CNP, CYP27A1, GAPDHP46, PCDHGA9, PDLIM3, AHNAK2, FLG, FOS, FRMD4B, DIAPH2, SLC22A15, FABP5P7, PER3, LONRF2, PCDHGA7, PI15,
FFAR3, GPR137B, RIPK4, OFCC1, SLC7A5, STK32B, SLC6A12, DNAI2, EEA1, MFSD1, PELI2, DNAJC19P9, DIP2C, RAB3A, TACO1, AHRR, KCNIP3, MOCS1, PROM1, TPCN2, AKAP6, HOXD4, DUSP6, GGACT, C5orf22,
MROH9, GPHN, RANP1, CD44, SORCS1, LRAT, SCML4, TRIM9, GABRB3, SUMO2, B3GALNT2P1, ADCY2, RPL34P33, HNRNPA1P60, ATP5F1CP1, DUSP3, SDCBP, TBX19, RPL5P4, ELAC1, TPT1P4, CACNA1E, HHAT, PARD6G, SGK1,
SLC3A2, PLEKHG4, PLA2G12AP1, PSPHP1, TPRA1, EXTL1, TEKT4, LRRC63, CAP1P2, GLRB, PRR16, HSP90AB3P, CYB5R3, SLC46A3, CD79B, YY2, STARD10, APBB1, SLC66A3, AGAP2, SNAP25, DNAJB1, FHOD1, HNRNPDP1, ATP1A1,
CCL3P1, DCBLD2, HNRNPA1P13, ANKRD30B, ARPC1B, DPY19L2P3, CD63, PSMC1P11, CACNA2D1, UAP1L1, BAMBI, CTAGE12P, CPO, SNURF, CHKA, ATP6V1F, INSM1, LRMDA, ATP5F1BP1, CDKN2D, LUM, KLHL34, VEZF1P1, PODN, TMEFF1,
AQP5, PNLIPRP3, NLGN4Y, HPGD, EMP1, CNIH2, TMEM17, RAB5C, ZNF521, TPBGL, HCG4P7, LRGUK, PMP2, CEP57L1P1, TRAV18, FYN, MFSD2A, LY6K, SPRY2, IL1RAPL1, TMPRSS5, GSTO1, RTN4RL2, PPP2R3A, ADGRB3,
ID4, LATS2, GPR65, CD99L2, EEF1GP5, RNF144B, TPPP, CENPIP1, NPM1P32, MEMO1P1, COX14, TEX2, HMGB1P3, HNRNPA1P12, GIPC1, UBA52P6, ROPN1B, HERC2P10, CORO1C, ZMYND12, GSDMD, SRM, CHCHD10, CEACAMP10, RPSAP36,
TSLP, DCK, SPARC, ACVR1C, NCBP2AS2, RPS8P10, SHROOM2, ARPC3P2, GDF1, EPHA5, DNAJB14, CAPN5, APOC2, RPS17P14, DGKG, OR5AK4P, SUMO2P20, BHLHE41, TPT1, ITGB8, LAMA4, LINC00265-2P, UGT2B7, IGSF8, TMEM255A,
CYB561A3, SLC17A9, MAGEH1, MEGF10, B4GALT6, AVPR2, PMEL, ZDHHC1, ST3GAL4, SLC5A10, UNK, PHYHIP, PLD1, EEF1A1P42, ARL2BP, LSM10, TMSB15B, RPL7P8, INPP5F, JOSD2, MRPL4, PNLDC1, TMEM229B, FMO4, ACTG1P23,
LRCH1, EEPD1, TXLNGY, CHSY3, IDH3A, GPX1P1, HSPB8, KCNQ5, SLC24A5, FAM168A, ADAM10, NAP1L1P3, TPT1P1, TRAM1L1, QPCT, EEF1A1P8, CATSPERT, CTNNA1P1, PTP4A1P1, RTP4, PRCD, GHR, PARK7, VDR, POPDC3,
PLEKHG3, CTNND2, MIMS1, RPL17P22, PLSCR4, RCN1P1, USP17L14P, GPD2, SALL1, AZIN2, RPS7P13, MIMS2, PARP1P1, PLEKHA5, OAF, NRG2, TRAF3IP2, KIAA0930, TTYH3, TMEM121, HSPA8P7, FOXF2, EYA4, LACTB, GBGT1,
HSPA2, BRD9P2, PYURF, RPS7P3, HOXD8, LEF1, CROCCP5, ZNF366, LARGE1, FAM86HP, MRPS36P1, PLEKHF2, NPM1P36, SRP68, DPY19L2P4, TMEM168, GSTT2B, DAP3P2, PFKM, RAPGEF1, RPL23AP59, SERTM2, GPIHBP1, KIAA1549L, CAMK4,
CABLES1, RNLS, SLC6A10P, FAM149A, HSPH1, IRS2, SLC39A11, RPA1, RPL36AP40, CYGB, TUBB4AP1, CUBN, SPRED1, KRTAP5-11, ACOT7, PDP1, CHRDL1, TMX3, SCARB1, OSBPL1A, ABRACL, PPIAP22, TP53INP2, SEPTIN7, PGDP1,
ZSWIM5P2, DOK5, MEX3C, PDE4B, OLFM1, ARMC10P1, LTF, MAPK4, CAVIN4, IFI6, EEF1A1P29, GRSF1, KAZN, FOXP3, ZFYVE16, ACTBP12, MXRA7, IL6, HTATSF1P2, LYSMD2, MIA, CCDC28A-AS1, RPL24P7, DPYS, UBE2FP1,
SUCLG1, KCTD9P4, HSD3BP5, TRIM63, HAS2, SETBP1, HSP90AB6P, EVC, HNRNPCP10, MAF, POM121B, CBX3P9, ARHGAP42P2, ATOH7, FTSJ3, KRT8P12, RPS7P10, ZIM3, ST6GALNAC3, PTCRA, HSBP1, PRKCE, EVA1A, USP50, CTSF,
SPHK1, AGGF1P8, SERPINB8, HNRNPA1P25, CDK2AP1, PLA2G4A, SMPD1, EIF2S2P3, ZDHHC11B, RRAGD, KLHL21, MCC, HSPA12A, CYP2U1, IKBKGP1, SEC14L1P1, PCDHGB2, TAX1BP3, CRMP1, HOXD13, GSTO3P, USP36, POU3F1, UBE2O, MRPL35P4,
MYO1C, SNX8, TTC23L, TCIRG1, RPL38, LRRC37A6P, SLAMF7, EPB41L3, SLC7A4, LGALS3BP, ITPKB, TBC1D16, PPARGC1A, BEST1, OR7E16P, H2AZP5, RCHY1, ARAP3, TDRD7, ZNF334, MTCO2P16, NTNG1, FAM91A3P, RER1, SGSH,
ZNRF2P2, OR2A42, MSRA, SLC1A4, IL6R, TCEA1P2, TSNAX, PMP22, RNF180, SPIRE1, CPNE8, CEP170, SLC44A1, FAM180B, GRPR, ARPP21, GAPDHP38, CTSH, EDNRB, CBR1, ATF4P4, CCL28, RPL31P3, SCCPDH, PCDHGA10,
TAFA3, GOT2P3, COL4A2, LY6E, SUCLG2P2, DYNLT4, PRPSAP1, TMEM191B, PPIAP9, GLUD2, PLPPR5, ZNF625-ZNF20, TPI1P2, LINC00674, XKR6, SNRPFP1, ANKRD28, CCSER1, SEMA5A, TNFAIP6, ONECUT1, TRIM60P14, AKAP7, BEND5, PCDH20,
TPSB2, FNDC10, BAIAP2, LMNA, HNMT, RGPD3, PLAAT3, NLGN1, TMC6, CPEB1, LCN10, PTTG1IP, COL19A1, MYO5A, TBC1D7, RPS12P28, TYR, BFAR, PPIAP23, ERP44, DOCK10, TMX2-CTNND1, SLC23A3, BBS5, DTYMK,
RBBP4P1, SETP3, ATP6V1C1, MILR1, MSANTD3-TMEFF1, FNDC1, CDK5R1, GPR85, PGS1, SLC27A3, CALU, HNRNPA1P67, METTL2A, SH2B2, TIGD4, PLPP4, STXBP6, CASQ2, SLAIN1, AMZ2, KRT12, VAT1, HEATR5A, KIAA0319, RPS10P28,
LMTK1, FAM124A, RPL7P5, DHX36, ANXA5, AKR7A3, P2RX7, MARK1, PCDHGB3, NAMPTP1, SHOX2, NPM1P51, CD320, PSME2P2, PCDH17, METTL23, MYDGF, MRPL57, DYNLT3, COL9A3, PSMD12P1, KLHL41, ACYP1, PRKY, TYRP1,
TRIM2, STOM, PKMP5, ETV2, MESP1, BCL2, GAPDHP33, EVI2B, YAP1P1, IGBP1P5, PRKG1, FAM167B, REG3G, TTPA, CCNYL2, NPIPA3, RAB4B-EGLN2, PPIAL4F, EIF1AY, ITM2A, ANKS1B, EIF3FP3, C7orf57, KCNAB2, PCDHB10,
ROBO2, DUSP10, RGPD2, SBNO2, VDAC1P1, SSR4P1, CNKSR2, C1DP1, SPOCK1, SNAI2, MMP14, HOXA13, MARCKS, CCDC110, EEF1A1P36, DPPA2P3, RMDN2, RGS20, NAGS, CRTAC1, JAKMIP2, SSU72, SYN2, IRX5, THBS2,
SVIP, SFXN3, C1QTNF9B, CCK, MTCL3, HNRNPA1P36, RAB7B, KLF6, NPHS2, GASK1B, FZD7, HMGB1P1, HOXD12, TPRX1, PTPRM, PCDHGA4, PLXNC1, ATP5F1EP2, GPS2P1, ZC2HC1C, ARHGAP31, KCNG1, MIPEPP3, HMGB1P8, RPL9P29,
KBTBD11-OT1, VEGFD, EEF1GP1, MAP1LC3B2, NPIPA2, GABRA2, COPS8P3, ST6GALNAC2, TGM7, EEF1A1P14, HSPA8P16, SUMO2P7, TANGO2, INTS2, FBLN5, SHCBP1, HSBP1L1, PRYP3, THBD, TDRP, TIMP3, HSPA1A, AGGF1P2, SLC6A15, ADAMTS2,
GM2A, SYNGR2, LIPT2, NES, IGSF11, ANXA6, RPL30P4, CCDC160, NAGLU, MINPP1, OR7E39P, ZNRF4, IFI27, DNER, LDLRAD3, RPL9P31, SNX17, TCERG1L, VCF1, ABR, TRAV19, TMEM86A, AKR7A2, TNS1, RNF148,
C3AR1, DEXI, C1QL3, TUSC1, ZNF704, SLC16A6, AKT3, CNRIP1, ETV1, DHX33, LGALS3, ZCCHC18, ATP6V0D2, RPL7P37, SLC25A5P1, HSD3BP3, TOLLIP, MPPED2, KLHL29, SH3TC1, SCD5, ASS1P12, MEGF9, CAMK1G, RCAN2,
SLC49A3, GML, GAPDHP66, HDAC9, IFITM10, VAMP3, FABP5P1, ACBD5, GJB1, TMED10, SORT1, SGCD, KCNH1, ISG20, IP6K3, ISL1, EEF1A1P10, NOP56P1, RPS3, FHOD3, OAT, CLUHP10, OXLD1, HLX, METRNL,
RPS24P1, CTNS, CBX4, SLC31A1, DNASE2, DCLK1, CLCN3, CERKL, TMPRSS15, ADAM23, RNF103-CHMP3, RPL7AP30, GNB4, MLPH, GLB1L, GAS2L1, GPR158, HPDL, AQP6, SUCLA2P1, ENOX1, MSANTD3, PYGB, HMGB1P20, GPR55,
PTENP1, RPL35AP15, PKNOX2, OSGIN1, NPL, CFAP61, ATP6AP2, ACP5, CD109, ZNF763, CYP1B1, CTXND1, ATP6V1D, CTTNBP2, RPLP1P6, TNRC18P1, CST2, SPATA2, CEP170P1, UCN2, RPRM, CLDN23, RHOQ, USP17L20, BNIP3P1,
NDUFC2, AFAP1L1, SYT11, MTHFD2P6, USP51, CNIH3, ATP6V0D1, EIF3IP1, IQCJ-SCHIP1, CPNE7, AGGF1P1, VAX2, YWHAZP6, EPM2A, PPP1R3F, WIPF1, PIGW, PLEKHB2, CELF2, SLC15A4, HSD17B14, RAB17, CBX3P7, TMSB4Y, RPL17P43,
ADRA1B, XIRP2, TUBBP1, RASD2, CTAGE11P, ATP13A2, MIF4GD, ZNF804A, PLEKHO2, PCDHB16, SH2D7, ZNF354C, DCAF7, ZNF610, CLNS1AP1, RFLNB, FSCB, MORC1, LHFPL3, DPP7, SMPDL3A, SLC43A3, ADRA2C, MME, ASPA,
SNX4, TLE1P1, PEBP1, TPPP3, TEKT3, SMARCD2, MIGA1, FBXO32, MRPS7, HMGA1P5, CYP39A1, SLC39A6, INPP5K, ADH5P2, MIX23P1, BNC2, PAFAH1B1, RNF182, FARP2, SAMD9L, MAFIP, LIMK1, CEP131, FAM20C, TMEM94,
ADAM11, TPP1, NOL11, KRTAP19-1, BAIAP2L2, PDZRN3, DDX50P2, TSHZ3, CCDC54, RPL5P24, MIMS3P, OR2A9P, SHTN1, RPS10P2, KIF6, CYBRD1, BCAN, ENTREP1, TSPAN4, GNPTAB, EEF1E1-BLOC1S5, HMGA1P1, MICOS10-NBL1, SMIM5, RAB3IL1,
EPHA3, RPS7P8, FGD1, NCCRP1, HNRNPCP1, ACTG1P19, KANK2, AIM2, NRAP, TNFRSF19, EEF1A1P2, IL16, PLPPR4, CHCHD6, JSRP1, KLF15, SLC25A19, PLAAT1, MTMR9LP, SRGAP2D, FTCDNL1, IRS4, ZNF547, GAS1, SPATA6,
CAVIN3, C17orf58, RPS24P8, WBP2, MAD1L1, TUBA1A, TSPEAR, FCRLA, GLMP, CCT6P2, ACTG1P14, ACO2, TBX2, NME2, OPRL1, ZBTB45P2, HOXA4, MNS1, FTH1P7, PLOD3, RPS18P12, PEA15, UBE2NL, CABP7, NDUFC2-KCTD14,
BIRC7, HSD3B2, FAM13C, CCL18, USH2A, ERBB4, CST1, RPL17P20, FAM86B2, RPL31P56, NPW, RPS3AP43, CES1P2, PSMC5, CNTNAP4, ISCA1P2, UBA52P3, RPL7AP4, CFAP46, PNMA6A, ATP10B, AURKAP1, SORCS3, LUZP4, SYT14P1,
GOLGA7B, TMEM117, HIGD1B, EN1, HOXD1, CSPG4P13, HSD3B7, CDC20P1, CPSF1P1, MERTK, NKAIN4, MGAT5B, USP17L15, THAP12P7, GPR153, NGFR, RNASEK, ZNF491, MDFIC, CTLA4, TMEM64, MRC1, GAB2, H3-3B, MTFP1,
PTPRZ1, XPOTP1, SKIC8, RPS7P11, ALX1, GRM1, ATP6V1B2, DENND2D, TSPAN10, SPP1, UPP1, ANK2, FAM50B, MID1, TEAD1, RAB9B, TBC1D3H, SLC22A1, PTMAP2, HSPE1-MOB4, DBF4P1, LDHAP3, B3GALT2, PCSK1, EGR3,
SLC5A8, GK, ACTG1P16, ACTBP11, MICAL1, TLNRD1, SCARB2, FIG4, ZNF439, INVS, ALMS1P1, EIF4E3, GXYLT1, CYSTM1, TMEM132D, RETSAT, HSPA8P5, GNG12, DNAJA4, PYCARD, HRNR, HEXB, JAZF1, ENPP5, NDUFS3,
AIFM2, HES6, RPS4XP17, PPIAL4A, APOC4-APOC2, PYGL, BRI3, GPR161, MYO9B, HNRNPA3P12, S100A6, RPS4XP18, RPS3P6, SPCS2, CCDC179, TUBB4A, TPSD1, BICC1, ARMCX1, MMP8, GPAT3, PRSS46P, BTC, CCDC47, ST3GAL5,
SNRPN, MOCOS, RPS12P26, EEF1B2P6, ILKAP, TP53TG3B, CAPG, ABCA5, CD40, STK32A, HTR7, NAT8, SLAMF9, IRF5, HNRNPA1P71, PIMREG, TP53TG3F, SHC4, RPL7L1P1, EIF4A2P3, CTSK, RPS16P9, CTHRC1, MAPRE2, EIF4EBP3,
NPM1P8, GNPDA1, GRIK2, SYDE1, VPREB3, MAFB, KRTAP21-1, PPP1R14BP3, CA14, NOP56P3, PITPNC1, LYSET, CGB3, ERP29, MRAS, AMD1P3, ANXA2P3, RPS4XP14, EEF1A1P3, VIM, ZNF536, MYO16, SDC3, PLSCR1, RPS3AP5,
ADAM12, UTP20, CIART, RAC1P3, MAP1LC3A, EIF4A1P1, PRORY, CICP8, FTH1P11, EEF1A1P27, PLEKHB1, PHB1P7, CRYAB, MUC7, SLCO3A1, FRMD4A, COL5A2, STX11, RPL3P2, PDCL3P3, CEACAMP5, ATP10A, LRIT1, RAB6A, P2RX6,
ACTG1, IL7, NPM1P6, POPDC1, SEMA6D, KIAA0408, GOLGA2P2Y, NEU1, CPTP, FOSL1, NKX6-1, UBL3, EIF4A1P4, GPAT4, ALG1L8P, AHCYL1, RPSAP39, KCTD7, OTUD7A, PCYT1B, TXNL4A, LY96, PRKD3, LAMTOR1, EEF1A1P28,
HECW1, VEPH1, PARVA, MPRIPP1, RPS10-NUDT3, GLI3, EHD4, LIMS2, TMED3, USP9Y, ITGA7, TTLL1, RXFP2, STXBP1, FAM90A11, MUL1, NIM1K, UPF3AP2, POLD3, BLOC1S2, ACTBP2, NPLOC4, PID1, PTPRD, RPL7P44,
DAZ4, ROPN1, CEACAM1, VDAC1P2, HSD3BP4, SEPTIN7P8, GPR3, HMGN2P31, ANKRD26P1, MET, DPP6, EIF1AXP1, EMSY, GREB1, ENG, LURAP1, ACTG2, MYL12BP1, ADAMTS9, ZNF575, CEP112, MED28P3, LYRM2, FCRLB, EMC6,
MYOM2, GRN, LCE2A, NHLRC1, WDFY1, MEF2C, MTURN, NAB2, RTN4R, RGPD1, TAGLN2P1, USP17L22, SAP30BP, MAMLD1, CDC42EP5, UBQLN4P1, FAM78B, GNG2, OLFML2A, CYSLTR2, C2CD4D, PFKP, NAP1L4P3, TUBBP8, ZNF534,
YWHAE, CD5L, SNRPGP2, LIPA, PCDHGC3, SOX5, DPYSL3, TCN1, LDHC, KCNA2, OR3A3, TM4SF1, GTF3AP1, CTSB, HEXA, RPS3AP22, PPP1R3B, HIF1A, RPS23P9, EXT2, DUSP15, RIN3, PIR, SYT13, URGCP-MRPS24,
EMP3, P2RY1, MOXD1, TNFSF12, NAP1L1P1, MSC, PERM1, NRN1, POU3F2, ARHGDIA, KCTD21, GALNT2, POTEJ, LBX2, DAB2, PCDH18, OR2A20P, PCDHGA11, SPINK1, SFTPC, NPM1P22, SLC39A12, MREG, RNPEPL1, DIPK1C,
TAS2R1, NEFL, PTGS2, FADD, GPR37, RPL30P14, CGGBP1, RHOJ, HSPE1P3, NDFIP1, ECHDC1, HMGB3P8, PHB1P20, FAM178B, ADAT3, EFHD2, EVA1C, PHLDA1, LRRC47, SVIL2P, TUBB8, ACOT2, BZW2, GPRC5B, ATP5MC1P4,
MCOLN3, GNAO1, CCN3, MRPL58, SLC31A2, DACT1, RPSAP32, BRSK2, NSG1, BMS1P3, PARP4P1, BEND3P2, MED15, TAMALIN, TMTC2, ASIP, TPM3P8, ANGPTL2, H2AZ1, FKBP1C, MIA-RAB4B, OR2A1, TRPM2, RPSAP50, ALG8,
CACNA2D4, ATP6V1E1, KIFC3, TAS2R2, SIRPB3P, STX7, ARMCX2, OCA2, OR5BA1P, UQCRFS1P1, LAT, CCT8P1, SNX19P3, ST8SIA6, COPZ2, TCN2, CHURC1-FNTB, FAM163A, CSPG4, ITGB3, PAK5, EEF1DP3, STK24P1, RPS3AP29, CADM4,
ATP5PDP2, ENPP7P2, EXOSC10, PFKFB4, CYTH3, CDH12P4, LGALS1, RPL7P23, HSD3B1, WIPI1, RPL23AP82, RASIP1, VEGFB, TLR1, CA8, MYL6P2, RPS4Y1, CBR3, YWHAZP3, RPSAP70, CARMIL3, HCG4, SIK1, PSAT1P1, FEZF1,
GGH, SH3TC2, CTSA, E2F6P1, POLR3G, LILRB5, TRIM61, MAGEC1, HEY2, RANGRF, HSPA8P20, H3-5, HLA-G, ARHGAP42, GJA3, HAPLN3, STK10, AQP2, KRT8P42, RASSF3, VPS18, C1GALT1C1L, STIP1P3, INKA1, PLEKHF1,
PRUNE2, ATP6V0A4, GSTA1, HSPA6, ALKBH7, OTOGL, PRELID1P1, GCNT2, TUNAR, NR3C2, PLEKHM1, TCFL5, TSPO, TRIM62, NEFM, PCOTH, SOAT1, LDHAP4, CTTN, BIRC5, ST3GAL6, DDIT4L, S100B, HNRNPA1P69, NUDT9,
NDN, FAM184B, STX3, WDR17, NIN, SNPH, CALCR, TMEM108, MDH1, FCMR, HNRNPA1P26, CCDC171, MCTP1, FKBP1A, SYT14, EPHX4, PRR7, RPS4Y2, PGM1, RANP6, MRPL43, SDHB, PIK3CD, TUBB2A, PABPC1L2A,
LRRC32, OACYLP, RPL23AP48, GYPC, RPL7P61, MAP3K3, ETS1, LIPE, HNRNPA3P2, NEK2P4, TMEM138, LONRF3, BMP8A, SEPTIN9, H3-7, TUBB2BP1, KCNN2, CHST6, NPTX2, CES1, ABHD6, LRP12, CAPN3, NNT, PLEKHM2,
EI24P1, HLA-A, NPAS3, SPATA12, KLHL32, KIT, TIMCCP1, PPFIA2, ZNF697, SUPT16HP1, KDSR, ERP29P1, LPXN, HNRNPCP3, COL4A1, GALK1, SNCA, STAC, IGF2R, HNRNPA3P5, CDC42P2, RCN2, WDR81, DDX3Y, EIF4A1P5,
RPL5P8, HMG20B, SNX19P2, UBE2SP1, FRG1DP, FLACC1, SEC11C, EVC2, MTLN, MKI67P1, ATRNL1, SBDSP1, KCNK7, RPS4XP22, CCNB1IP1P1, CHL1, SFRP2, PRAME, EEF1B2P4, HMGB1P18, HSP90AB2P, UBTD1, PIP4P2, JAM3, RAB38,
SMYD1, RPSAP49, EGFL8, TOM1, KIAA1755, SLC16A7, CCNHP1, ADAM21P1, GJA8, LAMA1, GNG11, RPL35AP21, GAS7, FABP7, NHSL1, NR0B1, RPS3AP49, CKS1BP7, PAG1, SETDB2, EEF1A1P15, KCNAB1, ALG1L6P, LZTS1, RAC1P4,
ALOX5AP, CFAP184, TLK2, SIX6, BRIP1, RFPL2, FAAP100, SPESP1, CITED1, CMTM5, TIMMDC1, LETM1P2, METTL9, HYCC1, RNFT1P3, C1QTNF1, SHLD2P1, MRGPRX4, IFT81, EIF4A1P10, NALCN, ADCY1, PTH2R, ATP5PD, CLCN7,
BNIP3P11, NEDD4L, VDAC1, TMEM51, ZEB2, DOCK7, SLC38A10, UBBP1, ICE2P1, HSP90AA1, NUP85, XRCC6P4, RAB27A, UBE2SP2, EEF1A1P7, VWA1, RAB6B, DBIL5P, RUNX3, CDK2, NPM1P11, BNIP2, VPS26C, RPL5P29, OXCT2P1,
FTLP17, GOT2P2, DDX18P6, THAP12, ZBED3, PDGFD, SLC17A6, SERINC5, ATP1A3, HSP90AA4P, QDPR, FYCO1, DCAF8L2, UST, DND1P1, ICMT, ANXA2P1, RPS6KA2, CYCSP39, DUSP23, MDGA2, MMP24OS, EEF1A1P33, PROS2P, FMN1,
HRK, TRPV2, EXOC7, HFE, MRGPRX3, IFI27L2, PDK4, CLIC4, RAB34, CIB2, LGI3, MITF, ST8SIA1, GPR143, PRXL2B, ENO1, PSAP, GABRG3, IL1RAP, NPM1P9, RPL23AP1, RPL22P19, FAM209A, H1-9P, SMIM10,
RORB, RPS6KA5, GSTP1, CASKIN2, TREX2, HSBP1P2, KLF2, COA4, TPSAB1, MRPL48P1, UBAP1L, FRMD6, PRDM13, TYRO3, RAB33A, SIRPA, OVCA2, PHF24, MAD2L1BP, MTMR8, PIP4K2A, KCNE2, CDK7P1, NRBF2, RCBTB2,
CHRNA6, FBXL9P, MDGA1, SLC5A4, TOM1L1, HNRNPKP3, GDPD5, SLC38A8, C1orf216, UGT8, AEBP1, NCS1, DAAM2, MRPL30P1, RAMP2, AVPI1, ZFY, TREX1, ANGPTL6, TBC1D10A, TRAK2, CREM, RPL13P12, HSPA8P4, FMN2,
CDC42P6, GPR19, PLEKHG1, CTSZ, NEDD8-MDP1, CHST1, SLC6A8, ANKFY1, TEX10, FOXD1, SLC6A17, NRTN, POLR2MP1, CCR1, MAP1LC3B, MEIG1, EGR2, HMCN1, PLEKHO1, CHAMP1, CBX8, SLC12A1, FAHD1, CCNO, ARHGAP24,
EMILIN2, ENTHD1, SUMO1P3, ZFP92, IRX2, MRGPRF, MCOLN1, PLOD1, LRCOL1, NBL1, USP32, PARP4P2, TMCC2, ENO2, MEIS3P1, TIMM22, RGS7, CTNNB1, FYB1, UBE2F-SCLY, TRIM65, CRTAP, BTF3P10, BRSK1, SHISA4,
HSPD1P1, ZKSCAN7, RTF2, TWF2, NPM1P50, MMP17, SNX5P1, EOMES, ATP6V0C, CHMP2B, BANF1P5, LPL, ATP6V0E1, CICP26, STEAP1B, PLAT, NUCKS1P1, BCAP31P2

Set: MEWO
